Organism: Homo sapiens
Source: Enrichr library TargetScan microRNA 2017
Set type: predicted targets of a microRNA
Resource: http://www.targetscan.org/

Genes (1797):
A1CF, AARS2, AASS, ABCC2, ABCG4, ABLIM1, ABTB1, ACAD9, ACADSB, ACBD7, ACER3, ACOT9, ACSM2A, ACSS1, ACSS2, ACTL10, ACTL8, ACTN2, ACTR1B, ACVR1C, ACVR2B, ADAMTS7, ADAMTSL1, ADAMTSL2, ADAR,
ADARB2, ADCY1, ADCYAP1R1, ADGRB2, ADGRE2, ADGRG5, ADGRL1, ADH1A, ADH1B, ADH1C, ADH6, ADIPOQ, ADM2, ADO, ADORA2A, ADRB3, AFDN, AFF2, AFF3, AGAP2, AGFG1, AGK, AGO3, AGPAT1, AHCYL2,
AHRR, AHSP, AIF1L, AIPL1, AK2, AK4, AKAP12, AKAP13, AKIRIN1, AKR1B1, AKT2, AKT3, ALDH1A1, ALDH1L2, ALG10B, ALG13, ALG3, ALKBH5, ALPK3, ALPL, ALPP, AMMECR1, AMOTL2, AMPH, ANGEL1,
ANGPT1, ANKRA2, ANKRD13C-DT, ANKRD2, ANKRD29, ANKRD30A, ANKRD33B, ANKRD6, ANKRD7, ANKS6, ANO8, ANTXR2, ANXA11, AP3S2, AP5S1, APAF1, APBB2, APC, APH1A, API5, APLP2, APMAP, APOA2, APOOL, APP,
APPBP2, AQP3, AQP5, ARCN1, ARF1, ARHGAP18, ARHGAP26, ARHGAP28, ARHGAP35, ARHGAP39, ARHGEF28, ARHGEF37, ARHGEF40, ARID4A, ARID5A, ARIH1, ARIH2, ARL2, ARL5A, ARPC4, ARPIN-AP3S2, ARSD, ASB13, ASB8, ASIC1,
ASPH, ASXL2, ATAD2B, ATF6, ATF7, ATG13, ATG14, ATG2B, ATP1A1, ATP1B2, ATP2A3, ATP5F1E, ATP6V0A2, ATP6V1D, ATRNL1, ATRX, AWAT2, AXIN1, B3GALT5, BACE1, BAG5, BAHD1, BAK1, BARX1, BARX2,
BAX, BBOF1, BBS1, BCL10, BCL2L1, BCL3, BCL6, BCL9L, BDP1, BEND3, BEND7, BET1L, BFAR, BIVM, BLCAP, BLID, BLOC1S5, BLOC1S6, BMF, BMP3, BMP8A, BMP8B, BNC2, BORCS5, BORCS8,
BPHL, BPNT2, BRWD1, BSDC1, BTBD9, BTG2, BTN1A1, BTRC, BZW1, C10orf67, C11orf87, C14orf180, C19orf12, C1orf21, C1orf52, C1QB, C2orf68, C3orf18, C3orf38, C3orf70, C5orf24, C6orf89, C8orf44-SGK3, CA10, CA14,
CABLES1, CABLES2, CACFD1, CACNA1B, CACNA1C, CACNA1E, CACNB1, CACNG2, CACNG3, CACUL1, CADM1, CADM2, CALB2, CALCRL, CALML4, CAMK1G, CAMK2N1, CAMKK1, CAMSAP1, CAP1, CAPN3, CAPNS1, CARM1, CASC3, CASR,
CASZ1, CBX5, CC2D1B, CCDC25, CCDC39, CCDC85C, CCDC89, CCDC97, CCL2, CCL21, CCND1, CCND3, CCNJL, CCR1, CCR9, CD180, CD22, CD226, CD24, CD302, CD3G, CD44, CD5, CD84, CD86,
CD96, CDC23, CDC42, CDC42BPA, CDC73, CDCA8, CDH10, CDH6, CDHR1, CDIPT, CDK16, CDK18, CDK19, CDK3, CDK6, CDKL2, CDKL4, CDV3, CEBPG, CELF2, CELF3, CELF5, CENPN, CEP44, CEP85,
CEP85L, CERS6, CES4A, CFAP251, CFAP44, CFAP65, CFLAR, CGN, CGREF1, CHCHD10, CHCHD4, CHD9, CHGB, CHIC1, CHID1, CHL1, CHM, CHMP4A, CHST13, CHST15, CHST7, CILP2, CISD2, CIT, CLCN2,
CLCN4, CLCN5, CLCN6, CLDN18, CLEC16A, CLEC2D, CLIC1, CLIC5, CLK2, CLMN, CLN6, CLPB, CLPSL1, CLSPN, CLSTN3, CLTB, CMKLR1, CNDP2, CNOT1, CNOT10, CNOT3, CNOT6, CNOT7, CNOT8, CNP,
CNTN2, COASY, COL10A1, COL4A1, COLEC12, COMMD6, COMMD9, COQ10A, COQ4, CORO1C, CORO2B, COX15, COX16, CPA4, CPD, CPLX3, CRABP2, CREB3L3, CRNN, CRTC1, CRTC3, CRY2, CRYGS, CSF1, CSNK2A1,
CSRNP2, CSRNP3, CSTA, CSTF1, CTBP2, CTC1, CTNNBIP1, CTNS, CTPS2, CTTN, CWC22, CX3CL1, CXCL10, CYB5B, CYCSP5, CYFIP2, CYLD, CYP26B1, CYP27B1, CYP2S1, CYP4A11, CYP4F11, CYP4V2, CYTL1, DAAM2,
DAB2, DAB2IP, DAGLA, DAZAP2, DBF4, DBN1, DBT, DCAF10, DCAF12L2, DCAF16, DCAF4L1, DCAF7, DCDC1, DCLK1, DCTD, DDA1, DDAH1, DDIT3, DDX11, DDX49, DDX6, DEDD, DEDD2, DELE1, DENND1A,
DENND1B, DENND3, DENND4B, DENND6A, DEPDC1, DERL3, DESI1, DESI2, DFFA, DGAT1, DGKE, DGKG, DGKI, DHCR24, DHDDS, DIPK2B, DIS3, DIXDC1, DLG3, DLL4, DMAC1, DNAAF4, DNAJA4, DNAJB12, DNAJC25,
DNAJC27, DNAJC3, DNAJC5G, DNAJC9, DNAL1, DNM1L, DOLPP1, DOP1A, DPY19L2, DPYSL2, DPYSL5, DSTYK, DTD2, DTL, DTNA, DUOX2, DUSP6, DVL3, DYNC1I2, DYRK1B, E2F1, E2F2, E2F6, EAF1, EBF1,
EBLN2, ECHDC1, EDARADD, EDC3, EDDM3A, EFCAB13, EFCAB14, EFEMP1, EFNA2, EFNA3, EFR3A, EFTUD2, EGFR, EIF4E3, EIF4EBP2, ELAC2, ELK4, ELMO1, ELMO2, ELMOD2, EME1, EMP1, EMP2, ENKUR, ENTPD1,
ENTPD3, ENTPD7, ENY2, EPCIP, EPHA10, EPHA4, EPM2A, EPM2AIP1, ERBB4, ERC2, ERI3, ERLEC1, ERLIN1, ERO1B, ESM1, ESRP2, ESYT2, ETNK2, ETV1, ETV6, EXOC7, EXTL1, F13A1, F2R, F9,
FADS1, FAHD1, FAIM2, FAM107A, FAM131B, FAM167A, FAM217B, FAM219B, FAM241A, FAM43A, FAM76A, FAM78A, FAXC, FBLIM1, FBN1, FBN2, FBXL2, FBXL20, FBXO40, FBXO8, FBXW11, FETUB, FEZF1, FGD1, FGF11,
FGF14, FGL2, FGR, FHDC1, FIGN, FIGNL2, FKBP14, FKBP5, FKTN, FLNA, FLOT1, FLT4, FLVCR1, FMN1, FMNL3, FMO2, FMO4, FNDC9, FOSB, FOXA1, FOXE3, FOXH1, FOXK2, FOXL1, FOXN1,
FOXO4, FPR2, FPR3, FRMD5, FRYL, FSCN3, FSTL1, FURIN, FXN, FYRD1, FZD10, FZD3, FZD7, GAB2, GAB3, GABBR2, GABRP, GAL3ST3, GALNT15, GALNT16, GALNT17, GALNT2, GALNT9, GANAB, GAPT,
GATAD1, GATAD2A, GATC, GATD1, GCFC2, GDAP1L1, GDPD4, GEMIN5, GFAP, GFER, GFPT1, GFPT2, GGACT, GGCX, GID4, GJA5, GJC1, GLB1, GLE1, GLIPR1, GLIS2, GLRA3, GLT8D2, GMNC, GMPPA,
GMPR2, GNAQ, GNAT1, GNB4, GNG12, GNG2, GNL1, GNL3L, GNPNAT1, GOLGA1, GOLGA7B, GOLM2, GORASP1, GPATCH3, GPATCH8, GPCPD1, GPD1, GPR155, GPR173, GPR180, GPR20, GPR26, GPR39, GPR65, GPRC5B,
GPSM3, GPX3, GPX5, GPX6, GRHL3, GRIA1, GRID1, GRIN2A, GRIN3A, GRIP2, GRK3, GRM6, GRXCR1, GSK3B, GSPT1, GSTCD, GSTM1, GSTM2, GSTM3, GSTM4, GTF2F2, GTF3C4, GUCD1, GULP1, GYG2,
GYS2, H1-10, H2AJ, H2BC18, H6PD, HAAO, HABP2, HAS3, HAUS3, HBEGF, HCAR1, HCFC1, HCN3, HCRTR1, HDAC2, HDAC8, HDX, HECA, HECTD1, HEG1, HEMK1, HERC3, HHAT, HIC2, HID1,
HIF1AN, HIPK1, HIPK2, HLA-DOA, HLA-DPB1, HLF, HLTF, HMGN4, HNF1A, HNRNPC, HNRNPU, HOOK3, HOXA1, HOXA11, HOXA7, HOXB9, HOXC11, HOXC9, HPCAL4, HR, HS6ST3, HSD11B2, HSD17B11, HSDL2, HSF2BP,
HSPG2, HTR7, HYCC1, HYOU1, IBA57, ICAM5, ICOSLG, IER3IP1, IFFO2, IFNAR1, IFNLR1, IGSF11, IGSF3, IGSF8, IKBKB, IKZF1, IL17RC, IL17RD, IL1A, IL22RA1, IL27, IL2RA, IL2RG, IL6R, IL6ST,
IL9R, ILF2, INA, ING5, INHBA, INHBE, INKA2, INSL3, INSR, IP6K3, IPO5, IPO9, IQCJ, IQGAP1, IQGAP3, IRAK1, IRAK3, IRAK4, IRF1, IRS1, ISCA1, ISG20L2, ISLR2, ITGAV, ITGB3,
ITGB8, ITPKC, ITPR2, ITPRID1, IYD, JADE1, JARID2, JCAD, JMY, JPH2, JRK, KANK4, KANSL1L, KANSL3, KAZN, KBTBD6, KCNA1, KCNA5, KCNAB2, KCNC1, KCNH1, KCNH2, KCNIP2, KCNJ12, KCNK1,
KCNK3, KCNMA1, KCNN3, KCTD10, KCTD12, KCTD16, KCTD6, KCTD9, KDELR2, KDM2A, KDM3B, KDM5A, KIAA0408, KIAA0930, KIAA1549, KIF11, KIF24, KIF3C, KIF4A, KIF4B, KIFBP, KIRREL1, KIRREL3, KITLG, KLF11,
KLF6, KLHL14, KLHL18, KLHL20, KLHL21, KLK7, KLLN, KMO, KMT2A, KMT2D, KMT5C, KNCN, KNG1, KPNA1, KPNA4, KPNA6, KRT13, KRT75, KRT79, KRT80, L1TD1, LAMTOR1, LANCL3, LCLAT1, LDLR,
LDLRAD3, LDLRAD4, LDOC1, LELP1, LGALS8, LHX6, LIAT1, LIFR, LILRB1, LIMD1, LIMD2, LIMS1, LIMS2, LIN28A, LIN28B, LIN52, LIN54, LINC01587, LINC02902, LLPH, LMNA, LMO4, LMOD3, LMX1B, LNPEP,
LPAR1, LPP, LRIT2, LRP10, LRP3, LRP6, LRP8, LRPAP1, LRRC15, LRRC19, LRRC46, LRRC58, LRRC75A, LRRTM2, LSMEM2, LUC7L3, LUZP2, LUZP4, LY75-CD302, LYRM2, LZTR1, LZTS2, LZTS3, MAB21L2, MADCAM1,
MAFG, MAGEA5P, MAGOHB, MAP3K13, MAP3K9, MAP6D1, MAP7D3, MAPK1, MAPK8IP3, MARCHF4, MASP1, MAST3, MATCAP2, MAU2, MBLAC2, MBOAT2, MCCC2, MCEMP1, MCF2L2, MCFD2, MCM9, MDFI, MDM2, MECP2, MED26,
MED4, MEGF8, MEGF9, MEIOC, MEMO1, MEN1, MEOX1, METTL15, METTL16, METTL8, MEX3A, MFRP, MFSD8, MGAT3, MGAT4A, MGRN1, MIB1, MICU3, MID1, MIEF1, MIF4GD, MIMS2, MIS18A, MISO1, MITF,
MLEC, MLLT6, MLX, MLXIP, MMACHC, MMP8, MMS22L, MNS1, MOB1B, MOB3B, MOBP, MON1B, MPRIP, MR1, MREG, MRI1, MRPL15, MRPL16, MRPS18C, MRPS27, MRRF, MRTFA, MRTFB, MRTO4, MS4A14,
MSL1, MSN, MSR1, MSRB2, MT-TP, MTCH1, MTCL3, MTF1, MTFR1L, MTNAP1, MTPAP, MTRNR2L10, MTRNR2L3, MTRNR2L5, MTRNR2L7, MTSS2, MTUS1, MTUS2, MTX3, MUC15, MUC20, MUC21, MYCL, MYH2, MYLK4,
MYO10, MYO18A, MYO5A, MYO7A, MYO9B, MZB1, N4BP2, N4BP3, NAA40, NAALADL2, NACC1, NACC2, NAGA, NALF1, NANOS1, NAPEPLD, NAPSA, NAT2, NAV1, NCAM1, NCBP1, NCLN, NCMAP, NCOA7, NDOR1,
NDRG4, NDST1, NDUFA1, NDUFA2, NDUFAF3, NDUFC2, NEDD1, NEDD4L, NEDD9, NEURL1, NEUROG2, NFAM1, NFATC4, NFIA, NFIX, NFKBID, NFS1, NFYA, NHLH1, NHLRC4, NHSL3, NICN1, NINJ1, NINJ2, NIPA1,
NKD1, NLRC5, NMNAT2, NMT1, NOL12, NONO, NR2C1, NR5A1, NRBP2, NRIP3, NRSN1, NRSN2, NRXN1, NSD1, NT5C2, NTRK2, NUDT8, NUFIP2, NUP93, NUP98, NXPE3, NXPH3, OAS2, OCRL, OGG1,
OPA3, OPCML, OPN1LW, OPN1MW, OPN1MW2, OR13A1, ORAI3, ORC2, ORC4, OSBPL3, OSMR, OSR2, OST4, OTUB2, OVOL1, P2RX7, P2RY4, PADI1, PAFAH2, PAIP2B, PALD1, PALM2AKAP2, PANK1, PANK3, PAPPA,
PARD3B, PARP9, PATE3, PAX6, PAX8, PBX1, PCARE, PCBP3, PCLAF, PCSK2, PCYT2, PDAP1, PDE1A, PDE4A, PDE5A, PDE7B, PDGFD, PDGFRB, PDIK1L, PDK3, PDK4, PDLIM2, PDLIM4, PDZD7, PEA15,
PEX26, PEX5L, PFDN2, PFN1, PGAM5, PGAP6, PGBD2, PGR, PGS1, PHACTR2, PHB1, PHC1, PHC3, PHF1, PHF12, PHF13, PHF14, PHF20, PHF24, PHF8, PHIP, PHLDA3, PHYKPL, PI4KB, PIANP,
PIGA, PIK3C2B, PIK3R3, PIKFYVE, PIP4K2A, PIP4K2B, PIRT, PKD2, PKNOX1, PKP2, PLA2G2D, PLA2G4E, PLD2, PLEC, PLEKHA2, PLEKHA5, PLEKHA6, PLEKHA8, PLEKHG2, PLEKHG4B, PLEKHG5, PLEKHH1, PLEKHM3, PLVAP, PLXNA4,
PLXND1, PNMA2, PNMA5, PNMA8A, PNPLA5, POF1B, POFUT1, POLR1B, POLR3A, POM121L12, POMT2, POU2F1, POU3F2, PPARD, PPARGC1B, PPCDC, PPHLN1, PPIE, PPP1CB, PPP1R11, PPP1R12B, PPP1R18, PPP1R1B, PPP1R3C, PPP2R1B,
PPP6R2, PPP6R3, PPT2, PPTC7, PRADC1, PRC1, PREB, PRELP, PRH2, PRICKLE2, PRKCB, PRKD3, PRLR, PRMT2, PROSER2, PRPF40A, PRR15, PRR18, PRR23B, PRRC2B, PRRG4, PRRT4, PRSS12, PRSS46P, PRX,
PSAPL1, PSMB2, PSME3, PSRC1, PTAR1, PTBP3, PTGER3, PTGFRN, PTPN14, PTPN9, PTPRD, PTPRN, PTPRO, PTPRS, PTPRT, PYGO2, RAB11FIP1, RAB11FIP4, RAB15, RAB22A, RAB31, RAB35, RAB39B, RAB3B, RABL3,
RAC2, RAD9B, RALGAPB, RANBP10, RANBP17, RAPGEF5, RAPGEF6, RAPH1, RARG, RASAL2, RASGRP1, RAVER1, RAX2, RBAK, RBFA, RBM14, RBM15B, RBM38, RBM8A, RBMS2, RBMS3, RBMX, RBMXL1, RBMXL2, RBMXL3,
RBSN, RCSD1, RD3, RDH11, RECQL5, REEP1, RELL1, REPS2, RESF1, REXO1L1P, RGMA, RGS14, RGS16, RHBDL3, RHCG, RHOA, RHOF, RHOJ, RHOT2, RHOU, RIBC1, RIC3, RIMBP2, RIMKLA, RIMS3,
RIMS4, RIPK1, RLIM, RMDN3, RND2, RNF112, RNF115, RNF122, RNF148, RNF157, RNF168, RNF170, RNF180, RNF40, RNF41, RORA, RPL22L1, RPRD2, RPS6KL1, RPTN, RRAGA, RRAGD, RRP7A, RSBN1, RTL6,
RUNDC1, RUNDC3A, RUSF1, S100A7P3, S100A9, S1PR1, S1PR3, SALL2, SAMD8, SAR1A, SARM1, SBF1, SCAF11, SCAMP5, SCARB2, SCD, SCML4, SCN4B, SCRT1, SCUBE3, SDC4, SDR16C5, SEC14L2, SEC14L5, SEC24C,
SEC61A1, SELENOI, SEMA3G, SEMA5B, SENP5, SEPTIN2, SEPTIN3, SEPTIN8, SEPTIN9, SERBP1, SERINC5, SERPINB2, SERPINE3, SESTD1, SET, SETD1B, SETD5, SF3A1, SFMBT2, SFXN5, SGK3, SGMS2, SGSM2, SGSM3, SH3BGRL2,
SH3BP2, SH3KBP1, SH3PXD2A, SH3PXD2B, SH3RF1, SH3TC2, SHROOM4, SIGLEC8, SIRPB1, SIT1, SKIC3, SKP1, SLC10A1, SLC12A7, SLC12A8, SLC17A7, SLC1A1, SLC22A12, SLC22A13, SLC22A3, SLC22A4, SLC23A1, SLC24A1, SLC24A3, SLC24A4,
SLC25A11, SLC25A15, SLC25A2, SLC25A45, SLC26A1, SLC26A2, SLC26A6, SLC26A7, SLC26A8, SLC2A1, SLC2A4, SLC30A4, SLC30A6, SLC35A4, SLC38A12, SLC38A4, SLC38A7, SLC39A1, SLC39A3, SLC39A7, SLC39A8, SLC41A1, SLC46A1, SLC47A1, SLC5A5,
SLC5A7, SLC66A2, SLC6A19, SLC6A20, SLC6A4, SLC7A11, SLC9A5, SLITRK1, SLITRK2, SLMAP, SMAD2, SMARCA2, SMARCC2, SMC1A, SMCHD1, SMG6, SMG7, SMIM12, SMR3A, SMR3B, SMUG1, SMYD1, SNAP29, SNCAIP, SNPH,
SNRNP27, SNRNP48, SNRPD1, SNTB1, SNTB2, SNX17, SNX19, SNX20, SNX27, SNX29, SNX32, SOCS2, SOCS4, SOCS6, SORCS1, SOS1, SOX6, SP1, SPAG9, SPARC, SPATA18, SPATA6L, SPDL1, SPECC1L, SPIN3,
SPINK5, SPINT3, SPIRE1, SPNS2, SPOCD1, SPOCK1, SPOCK2, SPPL2C, SPRY3, SPSB4, SRCIN1, SREK1, SRGAP1, SRGAP2, SRGAP3, SRRM4, SSH1, SSH2, SSTR2, SSTR4, ST6GAL1, ST6GAL2, ST8SIA1, ST8SIA2, ST8SIA3,
STAG3L2, STAG3L3, STAMBP, STARD7, STAT2, STEAP1B, STK16, STK38, STRBP, STRN4, STS, STUM, STX17, STX1B, STX3, STX6, STXBP4, SULT1A3, SULT1A4, SUSD5, SV2B, SVEP1, SVOP, SYK, SYN2,
SYN3, SYNDIG1, SYNGAP1, SYNJ2BP, SYNJ2BP-COX16, SYNPO, SYPL2, SYT12, SYT13, SYT15, SYT2, SYTL4, TACC1, TAFA1, TAFAZZIN, TAL1, TANC2, TAOK1, TARDBP, TBC1D20, TBC1D4, TBCEL, TBL1X, TCF7, TCL1A,
TCN2, TEAD1, TEAD4, TENT5A, TEP1, TEX2, TFAP2D, TFCP2, TFRC, TGFBR2, TGFBR3, TGM2, TGS1, THAP10, THAP11, THEM4, THY1, TIPE1, TIPE3, TK1, TK2, TKFC, TLCD3A, TLCD4, TLK2,
TLN1, TLN2, TLR7, TM6SF2, TMC1, TMED5, TMED7, TMEM106A, TMEM115, TMEM129, TMEM132E, TMEM132E-DT, TMEM135, TMEM144, TMEM154, TMEM164, TMEM184B, TMEM212, TMEM214, TMEM229B, TMEM245, TMEM47, TMEM62, TMEM63C, TMEM65,
TMEM81, TMEM86A, TMF1, TMLHE, TMPO, TMPRSS5, TMUB2, TMX1, TNFAIP1, TNFAIP2, TNFSF10, TNIP3, TNK1, TNKS, TNNI1, TNPO2, TNR, TNRC6B, TNS3, TOB2, TOMM70, TOPBP1, TP53I11, TP53INP2, TP53TG3B,
TP63, TPD52, TPD52L1, TPM3, TPM4, TPMT, TPSAB1, TPSB2, TRAF4, TRAM2, TRAPPC6B, TRDMT1, TRIM11, TRIM25, TRIM29, TRIM32, TRIM39, TRIM4, TRIM40, TRIM66, TRIM67, TRIO, TRIOBP, TRMT10A, TRMT9B,
TRPC6, TRPM7, TSHR, TSKU, TSPAN10, TSPAN14, TSPYL2, TSTD2, TTBK1, TTC16, TTC28, TTC39B, TUBB6, TULP4, TUSC2, TVP23A, TXLNA, TXNDC12, TXNDC16, TXNL4B, UBAP1, UBE2A, UBE2D2, UBE2E1, UBE2G1,
UBE2K, UBE2Q1, UBL4B, UBN2, UBR1, UBXN2A, UCK2, UIMC1, ULBP1, UNC13A, UNC13B, UNC5C, UNC5D, UNK, URB1, URM1, USB1, USF3, USP15, USP46, UST, UTP4, UVRAG, VAMP3, VAMP7,
VAT1L, VAV2, VCP, VDAC2, VEGFA, VIPR1, VPS13D, VPS26B, VPS39, VPS50, VRTN, VSTM4, VSX2, VTCN1, VWA5A, WASF2, WBP1L, WBP2, WDR17, WDR48, WDR82, WDR89, WDR91, WIPF1, WLS,
WNK3, WWC1, WWC2, WWC3, XAF1, XBP1, XIRP1, XPO7, XRCC2, XRCC6, XYLT1, YBX2, YEATS2, YIF1B, YPEL1, YPEL2, ZBTB14, ZBTB22, ZBTB24, ZBTB34, ZBTB35, ZBTB38, ZBTB44, ZBTB45, ZBTB46,
ZBTB7B, ZBTB7C, ZC3H12C, ZC3H13, ZC3H3, ZC3HAV1, ZCRB1, ZDHHC11, ZDHHC18, ZDHHC3, ZDHHC8, ZDHHC9, ZFAND5, ZFP36L1, ZFYVE28, ZG16, ZHX3, ZIC4, ZIK1, ZKSCAN1, ZMIZ1, ZMYND19, ZNF10, ZNF2, ZNF239,
ZNF25, ZNF251, ZNF260, ZNF275, ZNF280D, ZNF287, ZNF318, ZNF322, ZNF395, ZNF44, ZNF445, ZNF470, ZNF480, ZNF488, ZNF490, ZNF502, ZNF503, ZNF507, ZNF514, ZNF519, ZNF548, ZNF555, ZNF561, ZNF578, ZNF579,
ZNF580, ZNF599, ZNF689, ZNF704, ZNF705A, ZNF705D, ZNF710, ZNF740, ZNF780B, ZNF8, ZNF814, ZNF821, ZNF829, ZNF831, ZNF853, ZNF862, ZNF875, ZNRF1, ZNRF2, ZWINT, ZXDA, ZXDB

Gene set: hsa-miR-3132
